Organism: Homo sapiens
Source: DisGeNET, curated associations
Class: Neoplastic Process

Associated genes (124):
- CDKN2A (cyclin dependent kinase inhibitor 2A): score 0.70; CTD, UNIPROT; 1 papers
- ERCC2 (ERCC excision repair 2, TFIIH core complex helicase subunit): score 0.70; CGI, CTD; 1 papers
- FAS (Fas cell surface death receptor): score 0.60; CGI, UNIPROT; 0 papers
- HRAS (HRas proto-oncogene, GTPase): score 0.60; CGI, CTD; 2 papers
- NOTCH1 (notch receptor 1): score 0.60; CGI, CTD; 1 papers
- TP53 (tumor protein p53): score 0.60; CTD; 2 papers
- XPC (XPC complex subunit, DNA damage recognition and repair factor): score 0.56; CGI, CTD; 1 papers
- EGFR (epidermal growth factor receptor): score 0.50; CTD; 3 papers
- DDR2 (discoidin domain receptor tyrosine kinase 2): score 0.50; CGI; 0 papers
- WWOX (WW domain containing oxidoreductase): score 0.46; CTD; 1 papers
- SLC45A2 (solute carrier family 45 member 2): score 0.41; CTD; 1 papers
- AKT1 (AKT serine/threonine kinase 1): score 0.40; CTD; 1 papers
- ATM (ATM serine/threonine kinase): score 0.40; CTD; 1 papers
- CCND1 (cyclin D1): score 0.40; CTD; 1 papers
- BLM (BLM RecQ like helicase): score 0.40; CGI; 0 papers
- CDH1 (cadherin 1): score 0.40; CTD; 1 papers
- CTTN (cortactin): score 0.40; CTD; 1 papers
- ERCC3 (ERCC excision repair 3, TFIIH core complex helicase subunit): score 0.40; CGI; 0 papers
- FGFR1 (fibroblast growth factor receptor 1): score 0.40; CTD; 2 papers
- GSTM1 (glutathione S-transferase mu 1): score 0.40; CTD; 1 papers
- HGF (hepatocyte growth factor): score 0.40; CTD; 1 papers
- IL6 (interleukin 6): score 0.40; CTD; 1 papers
- CXCL8 (C-X-C motif chemokine ligand 8): score 0.40; CTD; 1 papers
- KRAS (KRas proto-oncogene, GTPase): score 0.40; CTD; 2 papers
- MET (MET proto-oncogene, receptor tyrosine kinase): score 0.40; CTD; 1 papers
- MMP9 (matrix metallopeptidase 9): score 0.40; CTD; 1 papers
- MYC (MYC proto-oncogene, bHLH transcription factor): score 0.40; CTD; 1 papers
- NFE2L2 (NFE2 like bZIP transcription factor 2): score 0.40; CTD; 1 papers
- PIK3CA (phosphatidylinositol-4,5-bisphosphate 3-kinase catalytic subunit alpha): score 0.40; CTD; 1 papers
- MAPK1 (mitogen-activated protein kinase 1): score 0.40; CTD; 1 papers
- PTGS2 (prostaglandin-endoperoxide synthase 2): score 0.40; CTD; 2 papers
- RARB (retinoic acid receptor beta): score 0.40; CTD; 1 papers
- SERPINB3 (serpin family B member 3): score 0.40; CTD; 1 papers
- CCL2 (C-C motif chemokine ligand 2): score 0.40; CTD; 1 papers
- SOX2 (SRY-box transcription factor 2): score 0.40; CTD; 1 papers
- STAT3 (signal transducer and activator of transcription 3): score 0.40; CTD; 2 papers
- STK11 (serine/threonine kinase 11): score 0.40; CTD; 1 papers
- TGFB1 (transforming growth factor beta 1): score 0.40; CTD; 1 papers
- TYMS (thymidylate synthetase): score 0.40; CTD; 1 papers
- VEGFA (vascular endothelial growth factor A): score 0.40; CTD; 2 papers
- TP63 (tumor protein p63): score 0.40; CTD; 1 papers
- DOCK8 (dedicator of cytokinesis 8): score 0.40; GENOMICS_ENGLAND; 0 papers
- MIR205 (microRNA 205): score 0.40; CTD; 1 papers
- BIRC5 (baculoviral IAP repeat containing 5): score 0.39; CTD; 1 papers
- MAPK3 (mitogen-activated protein kinase 3): score 0.39; CTD; 1 papers
- XPA (XPA, DNA damage recognition and repair factor): score 0.39; CGI; 0 papers
- ANXA1 (annexin A1): score 0.38; CTD; 1 papers
- PTCH1 (patched 1): score 0.38; UNIPROT; 0 papers
- ITGB1 (integrin subunit beta 1): score 0.37; CTD; 1 papers
- NOTCH3 (notch receptor 3): score 0.36; CTD; 1 papers
- SOD2 (superoxide dismutase 2): score 0.36; CTD; 2 papers
- SFN (stratifin): score 0.35; CTD; 1 papers
- HSPB1 (heat shock protein family B (small) member 1): score 0.35; CTD; 1 papers
- ITGA5 (integrin subunit alpha 5): score 0.35; CTD; 1 papers
- PTK2 (protein tyrosine kinase 2): score 0.35; CTD; 2 papers
- ANXA2 (annexin A2): score 0.34; CTD; 1 papers
- AREG (amphiregulin): score 0.34; CTD; 1 papers
- CYP1B1 (cytochrome P450 family 1 subfamily B member 1): score 0.34; CTD; 1 papers
- ERCC5 (ERCC excision repair 5, endonuclease): score 0.34; CGI; 0 papers
- KRT10 (keratin 10): score 0.34; CTD; 1 papers
- KRT14 (keratin 14): score 0.34; CTD; 1 papers
- MAL (mal, T cell differentiation protein (MAL blood group)): score 0.34; CTD; 1 papers
- AQP3 (aquaporin 3 (Gill blood group)): score 0.33; CTD; 1 papers
- CREBBP (CREB binding lysine acetyltransferase): score 0.33; CTD; 1 papers
- CYP1A2 (cytochrome P450 family 1 subfamily A member 2): score 0.33; CTD; 1 papers
- DDB2 (damage specific DNA binding protein 2): score 0.33; CGI; 0 papers
- GAPDH (glyceraldehyde-3-phosphate dehydrogenase): score 0.33; CTD; 1 papers
- GPX1 (glutathione peroxidase 1): score 0.33; CTD; 1 papers
- NOTCH2 (notch receptor 2): score 0.33; CTD; 1 papers
- NOTCH4 (notch receptor 4): score 0.33; CTD; 1 papers
- RAD52 (RAD52 DNA repair protein): score 0.33; CTD; 1 papers
- ERCC4 (ERCC excision repair 4, endonuclease catalytic subunit): score 0.32; CGI; 0 papers
- HDAC1 (histone deacetylase 1): score 0.32; CTD; 1 papers
- HDAC2 (histone deacetylase 2): score 0.32; CTD; 1 papers
- IFNA2 (interferon alpha 2): score 0.32; CTD; 1 papers
- IVL (involucrin): score 0.32; CTD; 1 papers
- TERC (telomerase RNA component): score 0.32; CTD; 1 papers
- TSC2 (TSC complex subunit 2): score 0.32; CTD; 1 papers
- APOBEC3B (apolipoprotein B mRNA editing enzyme catalytic subunit 3B): score 0.32; CTD; 1 papers
- SIRT3 (sirtuin 3): score 0.32; CTD; 1 papers
- LGR6 (leucine rich repeat containing G protein-coupled receptor 6): score 0.32; CTD; 1 papers
- ANXA5 (annexin A5): score 0.31; CTD; 1 papers
- KLF5 (KLF transcription factor 5): score 0.31; CTD; 1 papers
- MS4A1 (membrane spanning 4-domains A1): score 0.31; CTD; 1 papers
- CEBPA (CCAAT enhancer binding protein alpha): score 0.31; CTD; 2 papers
- CRYAB (crystallin alpha B): score 0.31; CTD; 1 papers
- ENO1 (enolase 1): score 0.31; CTD; 1 papers
- EP300 (EP300 lysine acetyltransferase): score 0.31; CTD; 1 papers
- INPP5A (inositol polyphosphate-5-phosphatase A): score 0.31; CTD; 1 papers
- KRT1 (keratin 1): score 0.31; CTD; 1 papers
- KRT6B (keratin 6B): score 0.31; CTD; 1 papers
- LGALS7 (galectin 7): score 0.31; CTD; 1 papers
- LORICRIN (loricrin cornified envelope precursor protein): score 0.31; CTD; 1 papers
- PGAM1 (phosphoglycerate mutase 1): score 0.31; CTD; 1 papers
- PTPN11 (protein tyrosine phosphatase non-receptor type 11): score 0.31; CTD; 1 papers
- RASA1 (RAS p21 protein activator 1): score 0.31; CTD; 1 papers
- TIAM1 (TIAM Rac1 associated GEF 1): score 0.31; CTD; 1 papers
- TSC1 (TSC complex subunit 1): score 0.31; CTD; 1 papers
- UMPS (uridine monophosphate synthetase): score 0.31; CTD; 1 papers
- SEM1 (SEM1 26S proteasome subunit): score 0.31; CTD; 1 papers
- NCOA3 (nuclear receptor coactivator 3): score 0.31; CTD; 1 papers
- PYCARD (PYD and CARD domain containing): score 0.31; CTD; 1 papers
- PRTFDC1 (phosphoribosyl transferase domain containing 1): score 0.31; CTD; 1 papers
- KNSTRN (kinetochore localized astrin (SPAG5) binding protein): score 0.31; CTD; 1 papers
- CSNK2A1 (casein kinase 2 alpha 1): score 0.30; CTD; 1 papers
- CSNK2A2 (casein kinase 2 alpha 2): score 0.30; CTD; 1 papers
- CSNK2B (casein kinase 2 beta): score 0.30; CTD; 1 papers
- DSPP (dentin sialophosphoprotein): score 0.30; CTD; 1 papers
- HSPA8 (heat shock protein family A (Hsp70) member 8): score 0.30; CTD; 1 papers
- MT1A (metallothionein 1A): score 0.30; CTD; 1 papers
- PPIA (peptidylprolyl isomerase A): score 0.30; CTD; 1 papers
- PRKDC (protein kinase, DNA-activated, catalytic subunit): score 0.30; CTD; 1 papers
- PTGER1 (prostaglandin E receptor 1): score 0.30; CTD; 1 papers
- SPRR1A (small proline rich protein 1A): score 0.30; CTD; 1 papers
- TPI1 (triosephosphate isomerase 1): score 0.30; CTD; 1 papers
- UBA1 (ubiquitin like modifier activating enzyme 1): score 0.30; CTD; 1 papers
- UBA7 (ubiquitin like modifier activating enzyme 7): score 0.30; CTD; 1 papers
- VDAC2 (voltage dependent anion channel 2): score 0.30; CTD; 1 papers
- HCAR3 (hydroxycarboxylic acid receptor 3): score 0.30; CTD; 1 papers
- RACK1 (receptor for activated C kinase 1): score 0.30; CTD; 1 papers
- MRPL13 (mitochondrial ribosomal protein L13): score 0.30; CTD; 1 papers
- CARD18 (caspase recruitment domain family member 18): score 0.30; CTD; 1 papers
- AFAP1L2 (actin filament associated protein 1 like 2): score 0.30; CTD; 1 papers
- HCAR2 (hydroxycarboxylic acid receptor 2): score 0.30; CTD; 1 papers

Disease: Squamous cell carcinoma
UMLS: C0007137
